Organism: Homo sapiens
Source: Probes & Drugs

Targets (4):
- CYP2C19 (cytochrome P450 family 2 subfamily C member 19): biochemical pActivity 5.65
- CYP2D6 (cytochrome P450 family 2 subfamily D member 6 (gene/pseudogene)): biochemical pActivity 5.5
- CYP3A4 (cytochrome P450 family 3 subfamily A member 4): biochemical pActivity 4.7
- THRB (thyroid hormone receptor beta): biochemical pActivity 4.1

Compound: PD230432
